Organism: Homo sapiens
Source: Gene Ontology annotations
Aspect: biological process
Evidence codes: IBA biological aspect of ancestor; IDA direct assay; IEA electronic annotation; IMP mutant phenotype; ISS sequence or structural similarity; TAS traceable author statement

Genes annotated directly (21):
- BAD (BCL2 associated agonist of cell death): involved in, ISS
- PSMD9 (proteasome 26S subunit, non-ATPase 9): involved in, ISS PMID:10567574
- RBP4 (retinol binding protein 4): involved in, IMP PMID:16034410
- NLGN2 (neuroligin 2): involved in, IMP PMID:22528485; IEA
- GLUD1 (glutamate dehydrogenase 1): involved in, IMP PMID:11502802
- BLK (BLK proto-oncogene, Src family tyrosine kinase): involved in, IMP PMID:19667185
- NEUROD1 (neuronal differentiation 1): involved in, IDA PMID:19619559
- TCF7L2 (transcription factor 7 like 2): involved in, IMP PMID:19386626
- ADCY8 (adenylate cyclase 8): involved in, TAS; IEA
- CAPN10 (calpain 10): involved in, IMP PMID:15471947
- RAPGEF4 (Rap guanine nucleotide exchange factor 4): involved in, TAS; IEA
- AACS (acetoacetyl-CoA synthetase): involved in, IBA
- MYRIP (myosin VIIA and Rab interacting protein): involved in, ISS
- TM7SF3 (transmembrane 7 superfamily member 3): involved in, IMP PMID:21853325
- GCK (glucokinase): involved in, IMP PMID:8132752; IMP PMID:8878425
- FFAR1 (free fatty acid receptor 1): involved in, TAS; IBA; IEA
- NNAT (neuronatin): involved in, IBA
- RAPGEF3 (Rap guanine nucleotide exchange factor 3): involved in, TAS; IEA
- ISL1 (ISL LIM homeobox 1): involved in, IDA PMID:19619559; IEA
- ACSL4 (acyl-CoA synthetase long chain family member 4): involved in, ISS
- MCU (mitochondrial calcium uniporter): involved in, IMP PMID:22829870

Genes annotated directly: involved in, IEA (12):
ABAT, NR0B2, CASR, RPH3AL, CD38, PCK2, NKX6-1, TARDBP, GIPR, HNF1A, JAK2, SIRT3

Genes annotated directly: involved in, TAS (6):
- GCG (glucagon)
- GNAS (GNAS complex locus)
- PRKACA (protein kinase cAMP-activated catalytic subunit alpha)
- PRKACB (protein kinase cAMP-activated catalytic subunit beta)
- PRKACG (protein kinase cAMP-activated catalytic subunit gamma)
- PRKCA (protein kinase C alpha)

Genes annotated directly: involved in, ISS; IEA (10):
DOC2B GHRL GPER1 IRS2 LRRC8A PDX1 SIRT6 SLC30A8 SOX4 UCN3

Further genes annotated to more specific terms (33):
- GPLD1 (glycosylphosphatidylinositol specific phospholipase D1)
- SYBU (syntabulin)
- NR1H4 (nuclear receptor subfamily 1 group H member 4)
- BAIAP3 (BAI1 associated protein 3)
- TRPM4 (transient receptor potential cation channel subfamily M member 4)
- CAMP (cathelicidin antimicrobial peptide)
- SLC2A2 (solute carrier family 2 member 2)
- CARTPT (CART prepropeptide)
- TUNAR (transmembrane neural differentiation associated intracellular calcium regulator)
- PPARD (peroxisome proliferator activated receptor delta)
- EFNA5 (ephrin A5)
- MLXIPL (MLX interacting protein like)
- ARRB1 (arrestin beta 1)
- GPRC6A (G protein-coupled receptor class C group 6 member A)
- PLA2G6 (phospholipase A2 group VI)
- OSBP (oxysterol binding protein)
- ALDOA (aldolase, fructose-bisphosphate A)
- RFX6 (regulatory factor X6)
- MRGPRE (MAS related GPR family member E)
- TRPA1 (transient receptor potential cation channel subfamily A member 1)
- HLA-DRB1 (major histocompatibility complex, class II, DR beta 1)
- PRKN (parkin RBR E3 ubiquitin protein ligase)
- CACNG4 (calcium voltage-gated channel auxiliary subunit gamma 4)
- TRPM5 (transient receptor potential cation channel subfamily M member 5)
- RAC1 (Rac family small GTPase 1)
- ABCC8 (ATP binding cassette subfamily C member 8)
- NADK (NAD kinase)
- PPP3CB (protein phosphatase 3 catalytic subunit beta)
- OXCT1 (3-oxoacid CoA-transferase 1)
- STX4 (syntaxin 4)
- CACNA2D1 (calcium voltage-gated channel auxiliary subunit alpha2delta 1)
- DYNLL1 (dynein light chain LC8-type 1)
- C2CD2L (C2CD2 like)

GO term: positive regulation of insulin secretion
Any process that activates or increases the frequency, rate or extent of the regulated release of insulin.
Identifier: GO:0032024
Synonyms: up regulation of insulin secretion; up-regulation of insulin secretion; upregulation of insulin secretion
Parent terms: is a positive regulation of protein secretion; is a regulation of insulin secretion; is a positive regulation of peptide hormone secretion
Regulates: positively regulates insulin secretion
Child terms with annotated genes: positive regulation of insulin secretion involved in cellular response to glucose stimulus (37)
